Organism: Canis lupus familiaris
Source: Gene Ontology annotations
Aspect: biological process
Evidence codes: IEA electronic annotation

Genes annotated directly: involved in, IEA (5):
- NR1H4 (nuclear receptor subfamily 1 group H member 4)
- PRKAA1 (protein kinase AMP-activated catalytic subunit alpha 1)
- SACK1A (scaffolding CK1 anchoring protein A)
- SH3PXD2B (SH3 and PX domains 2B)
- SORL1 (sortilin related receptor 1)

GO term: positive regulation of adipose tissue development
Any process that activates or increases the frequency, rate or extent of adipose tissue development.
Identifier: GO:1904179
Synonyms: up regulation of adipose tissue development; up-regulation of adipose tissue development; upregulation of adipose tissue development
Parent terms: is a positive regulation of developmental process; is a positive regulation of multicellular organismal process; is a regulation of adipose tissue development
Regulates: positively regulates adipose tissue development
